Organism: Drosophila melanogaster
Source: FlyEnrichr library GO Biological Process 2018
Set type: genes annotated to a Gene Ontology biological process

Genes (31):
nanos, Polr2D, CG15160, cbc, Lsm11, ZC3H3, FLASH, CG6220, Clp, IntS9, Trf4-2, Pcf11, sbr, Lsm10, orb, Cpsf100, Fip1, Cpsf73, Cpsf160, wisp, hrg, Ssu72, CstF64, Trf4-1, Pabp2,
Sym, Slbp, IntS11, MTPAP, Rrp6, hyx

Set: mRNA 3'-end processing (GO:0031124)
